Organism: Danio rerio
Source: Alliance of Genome Resources disease annotations
Evidence codes: IEA electronic annotation

Associated genes (1):
- ndufs6 (NADH:ubiquinone oxidoreductase subunit S6): implicated via orthology, IEA based on NDUFS6 (Hsa)

Disease: nuclear type mitochondrial complex I deficiency 9
A nuclear type mitochondrial complex I deficiency that has material basis in homozygous or compound heterozygous mutation in the NDUFS6 gene on chromosome 5p15.33.
Identifier: DOID:0112073
Synonyms: MC1DN9; NDUFS6-RELATED CONDITION
Parent terms: is a autosomal recessive disease; is a nuclear type mitochondrial complex I deficiency
